Set: hsa-miR-200c
Species: Homo sapiens
Database: Harmonizome dataset TargetScan Predicted Nonconserved microRNA Targets
Link: http://www.targetscan.org/cgi-bin/targetscan/vert_70/targetscan.cgi?mirg=hsa-miR-200c
Set type: microRNA
Association: target gene-microRNA associations predicted using nonconserved miRNA seed sequences
Measurement: association by computational motif search

Genes (350):
MCFD2, ERICH4, WNT16, KYNU, SLC25A27, GLRX3, FAM227B, DLC1, FASTKD3, IGSF10, SCN8A, PABIR3, TIFA, RO60, CYP11B1, FUNDC1, EXOSC3, RAB33B, PICALM, KCNMB1, PPHLN1, ITGA1, ZNF326, NOL12, PRKN,
GPRASP2, TBX22, GSTA4, PROK2, PATE4, GATA6, ARMCX5-GPRASP2, PCDH7, SNRPB2, MFAP5, COG6, SLC35B4, IPO7, WIF1, TMA16, NRXN1, PMM1, SMYD2, DNAI7, LRRC40, FSIP1, STK4, ANKRD6, SLFN12, KLK7,
CEBPD, WWP2, SLC15A2, SLC30A7, NOC3L, UFSP2, PTHLH, TM4SF18, NLRP11, ST3GAL5, NPM1, BCDIN3D, RBFOX1, GABPB1, PPWD1, KHDRBS1, EXOG, PTPN22, SLIT1, NPHP1, KDSR, PENK, UBAC2, MREG, ZNF181,
ING5, LATS1, BPY2, TFIP11, CALN1, RNF2, ZNF568, WDR20, KIF14, GTPBP10, HECTD2, AMACR, ELL2, SPTLC3, ESM1, FAM227A, PSAT1, QRSL1, UTP25, MAGEC2, NSD2, PRPF38A, BPY2C, EFCAB13, BPY2B,
MPDZ, TEKT5, SANBR, TRIML1, CNTD1, USP18, UBXN8, DLGAP2, HNRNPH3, NUDT19, ZNF692, SPIDR, SORCS3, GNB4, TERF1, GIN1, DNAJB6, CHRM2, CPED1, SUSD5, TAF9B, GOT1, FOXR2, MAP3K8, SUPT20H,
EGLN3, ENO4, SHCBP1, ERI2, MTMR6, CADM2, MUCL3, ETV1, MBIP, SMIM11, PIGX, SYT10, CHRNA6, PTPRZ1, PRRG4, BAGE, LRRC34, RNGTT, ITPRID2, ZNF267, ELAVL2, PIK3C2G, CA3, HDHD2, VPS13A,
HMGCLL1, CRH, OR51E1, UTY, RPL22L1, SHOC1, TRIM9, BORCS7, CEP55, MTERF3, GPR85, PRKD3, PSMF1, DARS1, SLC8A3, LPAR5, SPTBN1, RFC3, PCDH10, ATP5F1B, FOXP2, CDK1, ARID4A, HLCS, ZNF274,
IL24, DNA2, F2RL2, GPX6, ACTC1, STX16, SPART, AK9, SLC15A5, ZNF365, ARMC2, GTF3C4, GATC, CRYZ, DCAF13, DHX36, ANK3, TSTD3P, CFAP47, GABRA6, TOPORS, MLLT10, ERCC4, DNMT3A, ALG2,
OTOGL, THAP5, LOX, PDIA3, SEC23A, SHPRH, SACM1L, TBX18, TSTD2, EID1, FAM218A, C15orf40, CALCR, CD96, FPGT, XRN2, TIMM21, ZNF80, ENTPD5, DPH6, CLLU1, C14orf39, MARCKS, TTF1, AMER2,
DNAJB9, CXCL9, FAM161A, CHMP1B, CATSPERT, ZNF304, C22orf39, CNOT6L, TRAT1, EXD2, OTULIN, ANKFY1, KCTD2, CAST, HPF1, DDX55, SMPX, KLF10, ZNF536, CFAP210, GOLGA6L10, TEX15, HAL, WIPF3, RBMXL2,
TUBB2A, PI4K2A, EIF4E3, ARHGAP6, SUB1, MAP4K5, MRE11, TREML4, COX11, LEPR, SGPP1, TMEM26, NR2C1, OTUD6B, EHD1, POLR1B, MTMR10, SYNC, MGAT4A, DIDO1, PLPP6, PCDH11Y, INSM2, NAP1L2, TRHDE,
SUGT1, ZNF548, TAP2, KDM4D, SH2D1B, ARHGEF10, IGSF1, TTC19, ZEB1, CDKN2B, C15orf61, COMMD6, ATF3, CHM, LIMK2, LYRM2, STAC, ANAPC13, ABCD2, TTF2, VPS41, SLC35D1, FAM3B, KLHL31, WNT5A,
TAF5L, FADS1, SRI, PCDH11X, CNN3, MIMS1, SPICE1, AP1AR, SLC25A24, GNB5, PHACTR2, NAA16, GART, GXYLT1, ENOPH1, MPP4, MORC3, ADH1B, RWDD2A, IGSF11, SBSPON, TBC1D15, CUTC, RDX, LCORL,
TMEM147, SLC39A8, YPEL1, PCSK6, ALDH1A3, NCOA3, TNFSF8, RSRC2, TMEM232, CHAC2, CCSAP, ENSA, APOO, BLZF1, CDK13, MCM10, EPM2AIP1, ERICH3, RELL1, PI4K2B, MRPS35, NLGN4X, CCDC144A, TPD52L1, RPGR
